# fungiform papilla morphogenesis

Organism: Homo sapiens
Source: Gene Ontology annotations
Aspect: biological process
Evidence codes: IEA electronic annotation; ISS sequence or structural similarity

The process in which the anatomical structures of the fungiform papilla are generated and organized. The fungiform papilla is a mushroom-shaped papilla of the tongue.

Genes annotated directly (2):
- SIX1 (SIX homeobox 1): involved in, IEA
- SIX4 (SIX homeobox 4): involved in, ISS; IEA

Further genes annotated to more specific terms (2):
- HDAC1 (histone deacetylase 1)
- HDAC2 (histone deacetylase 2)

Identifier: GO:0061197
Parent terms: is a anatomical structure morphogenesis; part of tongue morphogenesis; part of fungiform papilla development
Child terms with annotated genes: fungiform papilla formation (2)
